G26271XI
Homo sapiens, Enrichr library GlyGen Glycosylated Proteins 2022

Set type: proteins carrying a glycan
Resource: https://www.glygen.org/

Genes (9):
- EFNA5 (ephrin A5)
- ENTPD2 (ectonucleoside triphosphate diphosphohydrolase 2)
- FN1 (fibronectin 1)
- LAMP1 (lysosome associated membrane protein 1)
- LGALS3BP (galectin 3 binding protein)
- PIP (prolactin induced protein)
- SERPINA5 (serpin family A member 5)
- TIMP1 (TIMP metallopeptidase inhibitor 1)
- WFDC2 (WAP four-disulfide core domain 2)
